Phenotype: muscle pioneer
Species: Danio rerio
Database: ZFIN single-gene phenotypes, by affected structure or process
Description: Cells that develop from adaxial cells  that express engrailed and do not migrate completely to the lateral surface of the myotome, and instead extend from the notochord to the lateral surface of the somite, at the level of the future horizontal myoseptum.
Identifier: ZFA:0001086
Synonyms: muscle pioneers; non migratory adaxial cells
Parent terms: is a muscle cell; part of somite
Aspect: zebrafish anatomy

Genes whose perturbation gives this phenotype (111):
- arrb2b (arrestin, beta 2b): (decreased amount) WT + MO1-arrb2b ZDB-PUB-110613-39
- chodl (chondrolectin): (synapse organization disrupted) chodl<ue105/ue105>; ml2Tg ZDB-PUB-191031-13
- chrnd (cholinergic receptor nicotinic delta subunit): (absent) chrnd<sb13/sb13> ZDB-PUB-120110-7
- col15a1b (collagen, type XV, alpha 1b): (increased distribution) AB/TU + MO2-col15a1b + MO3-col15a1b ZDB-PUB-160305-13
- dmrt2b (doublesex and mab-3 related transcription factor 2b): (decreased amount) WT + MO1-dmrt2b + MO2-dmrt2b ZDB-PUB-091005-5
- drc4 (dynein regulatory complex subunit 4): (decreased amount) WT + MO1-drc4 ZDB-PUB-110613-39
- gdf6a (growth differentiation factor 6a): (increased amount) WT + MO1-gdf6a + MO4-tp53 ZDB-PUB-121121-36; (increased amount) WT + MO1-gdf6a ZDB-PUB-121121-36; (increased amount) gdf6a<s327/s327> ZDB-PUB-121121-36
- gli2a (GLI family zinc finger 2a): (mislocalised) gli2a<ty119/ty119> + MO2-gli2a ZDB-PUB-030714-4; (absent) gli2a<ty119/ty119> ZDB-PUB-110429-22; (absent) gli2a<ty119/ty119> ZDB-PUB-030714-4; 1 more
- gpc4 (glypican 4): (decreased amount) gpc4<fr6/fr6> ZDB-PUB-160920-9
- grk3 (G protein-coupled receptor kinase 3): (absent) grk3<i283/i283> ZDB-PUB-160427-5; (decreased amount) WT + MO1-grk3 ZDB-PUB-110613-39
- hhip (hedgehog interacting protein): (increased amount) AB + MO2-hhip + MO3-hhip ZDB-PUB-060616-49
- ift88 (intraflagellar transport 88 homolog): (decreased amount) WT + MO1-ift88 ZDB-PUB-110613-39
- lamc3 (laminin subunit gamma 3): (increased distribution) AB + MO1-lamc3 + MO4-tp53 ZDB-PUB-180209-2
- lbx2 (ladybird homeobox 2): (myofibril decreased thickness) WT + MO2-lbx2 ZDB-PUB-090217-39; (myofibril decreased length) WT + MO2-lbx2 ZDB-PUB-090217-39
- mef2aa (myocyte enhancer factor 2aa): (decreased amount) AB + MO1-mef2aa ZDB-PUB-060906-16
- mir214a (microRNA 214a): (absent) WT + MO1-mir214a ZDB-PUB-070122-41; (decreased amount) WT + MO1-mir214a ZDB-PUB-070122-41
- ptch2 (patched 2): (increased amount) WT + MO1-ptch2 ZDB-PUB-030714-4; (mislocalised) WT + MO1-ptch2 ZDB-PUB-030714-4
- qkia (QKI, KH domain containing, RNA binding a): (decreased amount) qkia<t31954/t31954> ZDB-PUB-110429-22
- rnf213a (ring finger protein 213a): (skeletal muscle cell differentiation process quality) nkgSA2AzGFF598AGt; nkuasrfp1aTg + MO2-rnf213a ZDB-PUB-151105-6; (skeletal muscle cell differentiation process quality) WT + MO2-rnf213a ZDB-PUB-151105-6
- ryr1a (ryanodine receptor 1a (skeletal)): (decreased amount) ryr1a<z42/z42> ZDB-PUB-190807-14
- ryr3 (ryanodine receptor 3): (increased amount) ryr3<z45/z45> ZDB-PUB-190807-14
- setb (SET nuclear proto-oncogene b): (decreased amount) ia10Tg + MO3-setb ZDB-PUB-210708-2
- shha (sonic hedgehog signaling molecule a): (absent) shha<tbx392/tbx392> ZDB-PUB-010705-7
- si:ch211-185a18.2 (si:ch211-185a18.2): (decreased amount) si:ch211-185a18.2<i264/+>; si:ch211-185a18.2<i265>; si:ch211-185a18.2<i262/+> ZDB-PUB-111114-3
- smo (smoothened, frizzled class receptor): (absent) smo<b577/b577> ZDB-PUB-120110-7; (absent) smo<hi1640Tg/hi1640Tg> ZDB-PUB-090526-31; (absent) smo<b577/b577> (AB) ZDB-PUB-000505-14; 5 more
- spry4 (sprouty homolog 4 (Drosophila)): (decreased amount) spry4<fh117/fh117> ZDB-PUB-121121-36
- stk36 (serine/threonine kinase 36 (fused homolog, Drosophila)): (absent) WT + MO2-stk36 ZDB-PUB-030714-4; (absent) WT + MO1-stk36 ZDB-PUB-030714-4
- sulf1 (sulfatase 1): (decreased amount) WT + MO2-sulf1 ZDB-PUB-130422-14
- tbx6 (T-box transcription factor 6): (spatial pattern) tbx6<sa38869/sa38869> ZDB-PUB-180407-4
- tm4sf5 (transmembrane 4 L six family member 5): (spatial pattern) WT + MO1-tm4sf5 ZDB-PUB-140605-1; (decreased distribution) WT + MO1-tm4sf5 ZDB-PUB-140605-1; (disorganized) WT + MO1-tm4sf5 ZDB-PUB-140605-1
- unm_t31191: (decreased amount) unm_t31191<t31191> (TU) ZDB-PUB-060606-1
- unm_t31192: (absent) unm_t31192<t31192> (TU) ZDB-PUB-060606-1
- unm_t31193: (decreased amount) unm_t31193<t31193> (TU) ZDB-PUB-060606-1
- unm_t31194: (decreased amount) unm_t31194<t31194> (TU) ZDB-PUB-060606-1
- unm_t31195: (absent) unm_t31195<t31195> (TU) ZDB-PUB-060606-1
- unm_t31196: (decreased amount) unm_t31196<t31196> (TU) ZDB-PUB-060606-1
- unm_t31197: (spatial pattern) unm_t31197<t31197> (TU) ZDB-PUB-060606-1
- unm_t31198: (decreased amount) unm_t31198<t31198> (TU) ZDB-PUB-060606-1
- unm_t31199: (decreased amount) unm_t31199<t31199> (TU) ZDB-PUB-060606-1
- unm_t31290: (decreased amount) unm_t31290<t31290> (TU) ZDB-PUB-060606-1
- unm_t31291: (decreased amount) unm_t31291<t31291> (TU) ZDB-PUB-060606-1
- unm_t31292: (decreased amount) unm_t31292<t31292> (TU) ZDB-PUB-060606-1
- unm_t31293: (decreased amount) unm_t31293<t31293> (TU) ZDB-PUB-060606-1
- unm_t31294: (decreased amount) unm_t31294<t31294> (TU) ZDB-PUB-060606-1
- unm_t31339: (decreased amount) unm_t31339<t31339> (TU) ZDB-PUB-060606-1
- unm_t31340: (decreased amount) unm_t31340<t31340> (TU) ZDB-PUB-060606-1
- unm_t31341: (decreased amount) unm_t31341<t31341> (TU) ZDB-PUB-060606-1
- unm_t31342: (decreased amount) unm_t31342<t31342> (TU) ZDB-PUB-060606-1
- unm_t31343: (decreased amount) unm_t31343<t31343> (TU) ZDB-PUB-060606-1
- unm_t31344: (decreased amount) unm_t31344<t31344> (TU) ZDB-PUB-060606-1
- unm_t31345: (decreased amount) unm_t31345<t31345> (TU) ZDB-PUB-060606-1
- unm_t31346: (decreased amount) unm_t31346<t31346> (TU) ZDB-PUB-060606-1
- unm_t31347: (decreased amount) unm_t31347<t31347> (TU) ZDB-PUB-060606-1
- unm_t31348: (decreased amount) unm_t31348<t31348> (TU) ZDB-PUB-060606-1
- unm_t31349: (decreased amount) unm_t31349<t31349> (TU) ZDB-PUB-060606-1
- unm_t31350: (decreased amount) unm_t31350<t31350> (TU) ZDB-PUB-060606-1
- unm_t31351: (decreased amount) unm_t31351<t31351> (TU) ZDB-PUB-060606-1
- unm_t31377: (decreased amount) unm_t31377<t31377> (TU) ZDB-PUB-060606-1
- unm_t31378: (decreased amount) unm_t31378<t31378> (TU) ZDB-PUB-060606-1
- unm_t31379: (decreased amount) unm_t31379<t31379> (TU) ZDB-PUB-060606-1
- unm_t31380: (decreased amount) unm_t31380<t31380> (TU) ZDB-PUB-060606-1
- unm_t31381: (decreased amount) unm_t31381<t31381> (TU) ZDB-PUB-060606-1
- unm_t31382: (decreased amount) unm_t31382<t31382> (TU) ZDB-PUB-060606-1
- unm_t31383: (decreased amount) unm_t31383<t31383> (TU) ZDB-PUB-060606-1
- unm_t31395: (decreased amount) unm_t31395<t31395> (TU) ZDB-PUB-060606-1
- unm_t31396: (decreased amount) unm_t31396<t31396> (TU) ZDB-PUB-060606-1
- unm_t31397: (decreased amount) unm_t31397<t31397> (TU) ZDB-PUB-060606-1
- unm_t31398: (decreased amount) unm_t31398<t31398> (TU) ZDB-PUB-060606-1
- unm_t31399: (decreased amount) unm_t31399<t31399> (TU) ZDB-PUB-060606-1
- unm_t31400: (decreased amount) unm_t31400<t31400> (TU) ZDB-PUB-060606-1
- unm_t31432: (decreased amount) unm_t31432<t31432> (TU) ZDB-PUB-060606-1
- unm_t31433: (decreased amount) unm_t31433<t31433> (TU) ZDB-PUB-060606-1
- unm_t31434: (decreased amount) unm_t31434<t31434> (TU) ZDB-PUB-060606-1
- unm_t31454: (decreased amount) unm_t31454<t31454> (TU) ZDB-PUB-060606-1
- unm_t31455: (decreased amount) unm_t31455<t31455> (TU) ZDB-PUB-060606-1
- unm_t31456: (decreased amount) unm_t31456<t31456> (TU) ZDB-PUB-060606-1
- unm_t31457: (decreased amount) unm_t31457<t31457> (TU) ZDB-PUB-060606-1
- unm_t31458: (decreased amount) unm_t31458<t31458> (TU) ZDB-PUB-060606-1
- unm_t31459: (decreased amount) unm_t31459<t31459> (TU) ZDB-PUB-060606-1
- unm_t31460: (decreased amount) unm_t31460<t31460> (TU) ZDB-PUB-060606-1
- unm_t31461: (decreased amount) unm_t31461<t31461> (TU) ZDB-PUB-060606-1
- unm_t31462: (decreased amount) unm_t31462<t31462> (TU) ZDB-PUB-060606-1
- unm_t31463: (decreased amount) unm_t31463<t31463> (TU) ZDB-PUB-060606-1
- unm_t31464: (decreased amount) unm_t31464<t31464> (TU) ZDB-PUB-060606-1
- unm_t31465: (decreased amount) unm_t31465<t31465> (TU) ZDB-PUB-060606-1
- unm_t31466: (decreased amount) unm_t31466<t31466> (TU) ZDB-PUB-060606-1
- unm_t31467: (decreased amount) unm_t31467<t31467> (TU) ZDB-PUB-060606-1
- unm_t31468: (decreased amount) unm_t31468<t31468> (TU) ZDB-PUB-060606-1
- unm_t31469: (decreased amount) unm_t31469<t31469> (TU) ZDB-PUB-060606-1
- unm_t31470: (decreased amount) unm_t31470<t31470> (TU) ZDB-PUB-060606-1
- unm_t31471: (decreased amount) unm_t31471<t31471> (TU) ZDB-PUB-060606-1
- unm_t31472: (decreased amount) unm_t31472<t31472> (TU) ZDB-PUB-060606-1
- unm_t31473: (decreased amount) unm_t31473<t31473> (TU) ZDB-PUB-060606-1
- unm_t31512: (decreased amount) unm_t31512<t31512> (TU) ZDB-PUB-060606-1
- unm_t31513: (decreased amount) unm_t31513<t31513> (TU) ZDB-PUB-060606-1
- unm_t31514: (decreased amount) unm_t31514<t31514> (TU) ZDB-PUB-060606-1
- unm_t31515: (decreased amount) unm_t31515<t31515> (TU) ZDB-PUB-060606-1
- unm_t31516: (decreased amount) unm_t31516<t31516> (TU) ZDB-PUB-060606-1
- unm_t31517: (decreased amount) unm_t31517<t31517> (TU) ZDB-PUB-060606-1
- unm_t31518: (decreased amount) unm_t31518<t31518> (TU) ZDB-PUB-060606-1
- unm_t31519: (decreased amount) unm_t31519<t31519> (TU) ZDB-PUB-060606-1
- unm_t31520: (decreased amount) unm_t31520<t31520> (TU) ZDB-PUB-060606-1
- unm_t31521: (decreased amount) unm_t31521<t31521> (TU) ZDB-PUB-060606-1
- unm_t31522: (decreased amount) unm_t31522<t31522> (TU) ZDB-PUB-060606-1
- unm_t31523: (decreased amount) unm_t31523<t31523> (TU) ZDB-PUB-060606-1
- unm_t31524: (decreased amount) unm_t31524<t31524> (TU) ZDB-PUB-060606-1
- unm_t31525: (decreased amount) unm_t31525<t31525> (TU) ZDB-PUB-060606-1
- unm_t31526: (decreased amount) unm_t31526<t31526> (TU) ZDB-PUB-060606-1
- unm_t31527: (decreased amount) unm_t31527<t31527> (TU) ZDB-PUB-060606-1
- unm_t31528: (decreased amount) unm_t31528<t31528> (TU) ZDB-PUB-060606-1
- unm_t31529: (decreased amount) unm_t31529<t31529> (TU) ZDB-PUB-060606-1
